protein-N-terminal glutamine amidohydrolase activity
Sus scrofa, Gene Ontology annotations

Catalysis of the reaction: N-terminal L-glutaminyl-[protein] + H2O = N-terminal L-glutamyl-[protein] + NH4+. This reaction is the deamidation of an N-terminal glutamine residue of a protein.

Identifier: GO:0070773
Synonyms: NtQ-amidase activity
Parent terms: is a hydrolase activity, acting on carbon-nitrogen (but not peptide) bonds, in linear amides; is a catalytic activity, acting on a protein
Aspect: molecular function
Evidence codes: IBA biological aspect of ancestor; IEA electronic annotation

Genes annotated directly (2):
- A0A287BJI5: enables, IEA
- NTAQ1 (N-terminal glutamine amidase 1): enables, IEA; IBA
